Organism: Mus musculus (genes given as human orthologs)
Source: Harmonizome dataset MPO Gene-Phenotype Associations
Set type: phenotype
Association: gene-phenotype associations from phenotyping studies of knockout mice
Measurement: association by various assays depending on phenotype

Genes (493):
CDC20, BBS1, GLMP, AURKA, WDPCP, POLG, BCAR1, TMPRSS3, IFT57, BRCA2, MCM2, CTNND1, DZIP1, TMED10, TYK2, BBS2, TP53BP1, PDS5B, WWTR1, SUCLA2, PLA2G15, ITSN1, GFY, SULF1, TPX2,
SGSH, ZPR1, CCDC40, ADGRG2, BRCA1, NOTO, BUB1B, MAN2B1, SLC26A8, PAX8, TTBK2, TOR1AIP1, CAVIN1, COQ7, LATS1, CENPA, GRXCR1, NPC2, CERT1, PISD, ALMS1, ESPL1, LMNB1, CELSR1, CST6,
NPHP3, HELLS, RASL10B, CLIP1, HMBOX1, PPP4C, LMAN1, THEM5, NCOA3, MED30, TERF1, ESR1, CAVIN2, SLX4, ATMIN, CADM1, MCM4, PRND, NCKIPSD, SUMO1, TTLL5, ARSB, OAZ3, EPB41L5, BUB1,
TERC, CDX2, DLL1, PLA2G3, VHL, TMF1, GUSB, HOOK1, SESN2, AGA, TAF7L, PIKFYVE, CEP290, TALDO1, MECP2, PIGA, PPP5C, CAV3, POT1, SPMAP2, SPART, PTCD2, PKD1, DPCD, AKAP4,
MAD2L1, SPAG16, FOXJ1, MBD4, PMS2, PVALB, CXADR, ATAT1, SMAD1, DAXX, CDC42, OPA3, SORT1, GOLGA3, LBR, TPGS1, TGFBI, ATAD5, DCLRE1A, IDO1, MKKS, CD44, VAC14, PKHD1, NSUN7,
TERT, BTRC, LRP8, TNP2, MT-ND6, PDZD7, TNP1, AFG3L2, COL10A1, NUP210L, MCU, SLIRP, SGO1, RABL2A, EWSR1, DST, TEKT4, AATF, NECTIN2, MBD1, MPP4, LDLR, UMOD, ATM, RNASEH1,
INTU, MCM8, MAD1L1, PICK1, CBY1, EXTL2, AGFG1, DDIT4, EGR4, MAPKAPK2, RNASEH2B, VCP, HERC4, ULK4, SMPD1, SNPH, GMNN, RBM19, SPINK2, FZR1, DYNLT2, TK2, TP73, RIMBP3, TMEM127,
IFT88, TOP3B, USH1G, BCS1L, KIF3B, CHMP5, SULF2, IFT172, MPV17, DNASE1L2, SLC3A2, PRKAR1A, AP3B1, MEIG1, ERCC4, DNA2, BRWD1, PEX13, CRB3, CHEK2, PPT2, PRSS21, VPS54, ROS1, DAP3,
ODF2, DOT1L, NOA1, CTC1, RB1, GATA1, WDR19, FANCC, MCPH1, FUS, RPS6, GLIS3, SPEF2, TDP2, NRF1, DYM, CSNK2A2, NPC1, PLA2G6, CHDH, GLA, DKC1, PHB2, TRIM24, OMA1,
TBX6, ATG7, SEPTIN4, CLIP2, RAB8A, MUC2, MTERF2, AHI1, TCTN1, PLOD3, BDKRB2, SLC4A1, PIF1, COIL, SYNE2, PLK3, SHC1, CTSA, CDK1, PCDH15, USP44, CLN3, BIRC5, PTPMT1, TEKT2,
DYNC2H1, SPAG6, MIA3, CBL, NEU1, HTT, ATP7A, ATP2C1, EMG1, FNTB, GLRX3, PTK2, PNPLA2, TPP1, SELENOP, PINK1, PKD2, GPX1, SPI1, AK7, NPHP1, NDUFS4, GLRX, H3-3A, FMR1,
ANP32B, KAT6A, HORMAD1, CUL4A, CLPP, TP63, MFSD8, PINX1, RPL38, SLC17A5, ODAD2, INVS, SPACA1, TINF2, CENPC, STXBP2, FOXI1, QKI, KIAA0586, B9D1, PIK3C3, GAA, AHR, BRK1, FGF10,
RECQL, SEPTIN12, HYDIN, LGMN, CHAF1A, PRKCI, ESRRG, KIF22, HTRA2, LMNA, KIF19, LYST, GRID2, INPP5E, ADGRG6, KIF3A, PLEKHA5, GABPA, DNAH5, POLG2, IFT54, PPP1R13L, CISD2, LATS2, BCL2L2,
LEMD3, CDKN1A, BLM, ZMPSTE24, MKS1, CDCA8, ACD, TDRD6, APC, ING2, TYR, CTF1, ATG5, CNBD2, SIRT1, ZYX, BBS4, ULK1, VIM, SUDS3, TMEM67, SDCCAG8, YBX1, GAK, PGGT1B,
TERF2IP, KIF5B, TFAM, NEK7, TOP1MT, TOR1A, PLK1, GMCL1, GADD45A, HSPD1, DYNC2LI1, RHOC, DNAH11, COL6A3, CAMK4, NAGLU, DPY19L2, IFT122, RGPD1, SIRT2, ABCG1, GNPTAB, CAV1, ARPC3, TCTN2,
C2CD3, RFX3, MRTFA, PRKG1, MNS1, CLCN7, USE1, FLOT2, PLD6, USO1, UBE2B, KRT19, FOXN1, TEKT3, APOE, BICC1, ZFP42, MCM9, TRIP11, FHL5, PEX11B, DIDO1, CHEK1, EHHADH, CDC25A,
NIT1, PTPN11, NEURL1, TMEM107, USP10, FUZ, MFN2, MYH9, OCA2, EPG5, NME5, PDSS2, ARHGAP1, SETDB1, PTK7, PLEC, IGF1R, HPRT1, TLR2, ARL6, ACP2, COL8A2, TJP2, TP53, COL1A1,
NEAT1, GAN, INS, GOPC, CDH23, P4HA1, CDK16, ADCY10, DNM1L, IFT38, KAT8, PRKN, CYP17A1, STAG1, GPX4, CNOT7, LAMTOR1, MYO6, BRAF, DMD, SLC8A1, UGCG, KATNB1, MTSS1, RTEL1,
RAD54L, IDUA, OPA1, MFN1, PPP1CC, RXRB, FKBP4, RAE1, PPARGC1B, DDX11, ERCC1, ODF1, MTUS1, BUB3, AURKB, ENO4, WDR35, RB1CC1, ATP1A4, CTNS, ADGRF5, NDUFS6, RAD21L1, ZIC3, PIP5K1A,
CTTN, CDK5RAP2, NDUFA13, CYP11A1, HUS1, PEX11A, ZPBP, PELO, CIMAP3, TTYH1, FSHR, TBC1D20, TTLL1, GNRHR, POLR1B, VDAC3, NOC3L, FANCA

Gene set: abnormal cell morphology
any structural anomaly of the minute protoplasmic masses that make up organized tissues and which are the fundamental structural and functional units of living organisms (Mammalian Phenotype Ontology, MP_0000358)
Link: http://www.informatics.jax.org/searches/Phat.cgi?id=MP:0000358
